Organism: Homo sapiens
Source: miEAA, miRTarBase mature

microRNAs (20):
- hsa-miR-100-5p
- hsa-miR-124-5p
- hsa-miR-129-5p
- hsa-miR-199a-5p
- hsa-miR-216a-5p
- hsa-miR-216b-5p
- hsa-miR-221-3p
- hsa-miR-30a-3p
- hsa-miR-30a-5p
- hsa-miR-30b-3p
- hsa-miR-30b-5p
- hsa-miR-30c-5p
- hsa-miR-30d-5p
- hsa-miR-30e-5p
- hsa-miR-34a-5p
- hsa-miR-376b-3p
- hsa-miR-4272
- hsa-miR-548e-5p
- hsa-miR-9-5p
- hsa-miR-935

microRNA set: BECN1
